Organism: Xenopus tropicalis
Source: Gene Ontology annotations
Aspect: molecular function
Further genes annotated only to more specific terms: 1054
Evidence codes: IBA biological aspect of ancestor; IEA electronic annotation

Genes annotated directly: enables, IEA (41):
nhlh2, nhlh1, elf3, tbx15, glis2, tbx22, klf12, zbtb20, nr2e1, znf384, glis3, zbtb48, alx4, znf333, klf3, znf33bl, lmx1a, bcl6, LOC100487768, figla, cebpg, tbx18, klf8, phox2b, LOC100485704,
runx2, LOC101732786, LOC101732022, LOC100486202, runx3, LOC549508, runx1, LOC100492859, osr2, glis1, hes6, nkx3-2, lmx1b.2, zbtb45, phox2a, ehf

Genes annotated directly: enables, IBA (14):
dpf1, foxg1, gsx1, gsx2, hoxc12, lbx1, LOC100486032, LOC116407061, mnx1, shox, shox2, uncx, ventx2.2, vsx2

GO term: sequence-specific double-stranded DNA binding
Binding to double-stranded DNA of a specific nucleotide composition, e.g. GC-rich DNA binding, or with a specific sequence motif or type of DNA, e.g. promotor binding or rDNA binding.
Identifier: GO:1990837
Synonyms: sequence-specific dsDNA binding
Parent terms: is a double-stranded DNA binding; is a sequence-specific DNA binding
Child terms with annotated genes: rDNA binding (3); transcription cis-regulatory region binding (1077); DNA replication origin binding (9); centromeric DNA binding (1)
